Transcription factor: NHLH2 (nescient helix-loop-helix 2)
Species: Homo sapiens
Database: ChEA3 tissue library, innate immunity
Content: genes co-expressed with the factor in samples of this tissue

Co-expressed genes (300):
SOX11 SERTAD4 NUDT11 KIAA0408 ZIC1 RGMB NREP GNG2 NCAN TCAF1 CD24 FAM171A1 RUNX1T1 POU3F2 TUBB2B MAP6 PFN2 FEZ1 DDAH1 EBF3 ADCYAP1 REEP1 NOVA1 NSG2 NAP1L3
SEMA6A SCHIP1 GPM6B CHL1 SNAP91 PAK3 GRIA4 EBF2 PHF21B HTATSF1 POU4F1 RBFOX2 NDRG4 CRMP1 PPFIA2 KIF21A STMN2 DCX ROBO2 IRX2 ELAVL2 NPAS3 TMEM35A NMNAT2 SCD5
CDH2 POU3F3 APLP1 MAPK10 SLC35F1 BEX1 HSDL1 DPYSL3 TUB FNBP1L SOX1 DCLK2 CPLX2 ELAVL4 CASK NTM GPM6A POU3F4 EN1 MAGEF1 SIX2 RCN2 MAP9 MORN4 MTURN
RP3-403A15.5 VANGL2 B3GALNT1 RAB3C CDK5R1 MAP2 NAPB MAGI1 PTN NFIA NOL4 ABI2 MYT1L DIRAS3 INA SOBP ST8SIA2 KIF3A KCNQ2 CASTOR3P DIRAS1 NFIB NAP1L2 CXADR KIAA1549L
CTNNA2 TCEAL2 CPE RBFOX1 FIBIN CTNND2 DPP10 ADGRB3 PTPRD NRXN1 GRIA2 RP11-382A20.3 TFAP2B RFX4 RCOR2 HMGN1 CNTN1 NLGN3 PKIA SLC17A6 DNER RALYL MCF2L GPR161 GRIA3
LMTK3 KIF5C CASD1 CACHD1 KIF26B GRIA1 PAX3 KIF5A KLC1 CCDC184 NEUROD6 FGF11 CACNA2D1 SYT4 LRRN1 ZNF536 KLHDC8A MN1 PRR36 GRIN2B PNMA8A FSTL5 DLG2 CSRNP3 PJA1
SOX9 NLGN4X ANK2 TMEFF2 DACH1 DPYSL5 MEX3A DZIP1 NYAP1 GNAO1 ZIC2 USP22 TMEFF1 EFNB3 SCN3B TUBB4A SV2A TMEM178B TRAM1L1 CHD5 WNT7A PPP2R2B CBX1 ARHGAP21 ARHGEF25
JPH4 SNCAIP FRRS1L ADCY1 NEO1 ZIC4 ASXL3 CBY1 IGDCC4 PHYHIPL PLPPR4 SYT13 FABP7 NADK2 BASP1 CBLN1 AUTS2 NUDT10 TMSB15A PCDH10 SYT1 SLAIN1 RGS8 NOVA2 MLLT11
SHC3 THSD7A ATP1A3 RAB6B SOX4 SULT4A1 PNMA2 TUSC3 TMEM14A CFDP1 CLIP3 DCLK1 MYH10 GOLGA2P10 SGCB FLRT3 KIAA1549 PSD2 TUBB3 NUDT3 SCN3A NRG3 MYEF2 ST8SIA1 NCAM2
TCEAL4 CRISPLD1 PDZRN3 WNT3 ROBO1 SMARCA1 PCDHB14 GPRASP1 TTC3 LRATD1 DBN1 MDGA1 PIP4K2B TMTC4 SNAP25 STOX2 ST6GAL2 SYT11 PURG PEG3 CADPS NDFIP1 DPYSL4 UNC13A DLG3
RAB9B PAM ATAD1 NR2F2 ZNF711 ZNF423 NDN PGAP4 MAP1B CLVS2 ARFGEF3 ARK2C SORBS1 SBK1 PPP1R3C MAGED4B PDZD4 CNTN2 TAGLN3 RP11-114H7.1 KIF3C NRXN2 SEPTIN3 IL17RD ATCAY
ADCYAP1R1 LRRC7 MBOAT2 STMN3 ADGRL3 WNK3 PGAP1 BCL11B GYG2 CACNG4 GRIK5 PAK5 HEY1 OLFM1 GPC2 NXPH4 DAB1 SPTBN2 PCDHGB7 MEGF10 BEX3 LMX1B SRCIN1 JAM2 NEUROG2
